Organism: Homo sapiens
Source: Rat Genome Database Pathway Ontology annotations
Evidence codes: EXP inferred from experiment

Genes annotated directly: EXP from SMPDB (30):
MCCC1, MCEE, MMUT, ECHS1, HIBADH, DLD, DBT, ALDH2, AUH, ACADSB, OXCT1, BCKDHB, PCCA, HIBCH, HMGCL, ALDH6A1, PCCB, ACADM, AOX1, BCAT1, ACAA2, ACAT1, ACAD8, MCCC2, HSD17B10,
IVD, HMGCS2, ACADS, BCKDHA, ABAT

Pathway: isobutyryl-CoA dehydrogenase deficiency pathway
A condition resulting from impaired amino acid metabolism.
Identifier: PW:0001875
Parent terms: is a inborn error of amino acid metabolism pathway
